Organism: Homo sapiens
Source: Blood transcription modules (Li and others, 2014)

Genes (11):
BRD2, DCAF15, EIF4G1, H1-10, HGS, MAP2K2, MAP7D1, STK11, TLE5, TSC2, UBE2M

Module: TBA (M32.7)
